Organism: Rattus norvegicus
Source: Gene Ontology annotations
Aspect: biological process
Evidence codes: IDA direct assay; IEA electronic annotation; ISO sequence orthology

Genes annotated directly (5):
- Aicda (activation-induced cytidine deaminase): involved in, ISO
- Cdt1 (chromatin licensing and DNA replication factor 1): acts upstream of or within, ISO
- Dach1 (dachshund family transcription factor 1): involved in, IEA; ISO
- Ilkap (ILK associated serine/threonine phosphatase): involved in, IDA PMID:9857069
- Nuggc (nuclear GTPase, germinal center associated): involved in, ISO

Further genes annotated to more specific terms (8):
Atrx, Cdc7, Dbf4, Fgfr1, Gmnn, Ino80, Wiz, Zmpste24

GO term: regulation of nuclear cell cycle DNA replication
Any process that modulates the frequency, rate or extent of The DNA-dependent DNA replication that occurs in the nucleus of eukaryotic organisms as part of the cell cycle.
Identifier: GO:0033262
Synonyms: regulation of DNA replication involved in S phase; regulation of DNA replication involved in S-phase
Parent terms: is a regulation of cell cycle process; is a regulation of DNA-templated DNA replication
Regulates: regulates nuclear DNA replication
Child terms with annotated genes: positive regulation of nuclear cell cycle DNA replication (6); negative regulation of nuclear cell cycle DNA replication (1); regulation of mitotic cell cycle DNA replication (3)
